# [18F]FLUOROETHYLFLUMAZENIL

Organism: Homo sapiens
Source: DGIdb

Targets (6):
- GABRA2 (gamma-aminobutyric acid type A receptor subunit alpha2): modulator; GuideToPharmacology
- GABRA1 (gamma-aminobutyric acid type A receptor subunit alpha1): modulator; GuideToPharmacology
- GABRA6 (gamma-aminobutyric acid type A receptor subunit alpha6): modulator; GuideToPharmacology
- GABRA5 (gamma-aminobutyric acid type A receptor subunit alpha5): modulator; GuideToPharmacology
- GABRA4 (gamma-aminobutyric acid type A receptor subunit alpha4): modulator; GuideToPharmacology
- GABRA3 (gamma-aminobutyric acid type A receptor subunit alpha3): modulator; GuideToPharmacology
